# SCFD2

Organism: Homo sapiens
Source: Harmonizome dataset Pathway Commons Protein-Protein Interactions
Set type: interacting protein
Association: protein-protein associations from low-throughput or high-throughput protein-protein interaction data
Measurement: association by data aggregation

sec1 family domain containing 2.  (NCBI Entrez Gene Database, 152579)

Genes (981):
CAP1, AIDA, GNAT3, GNA12, LPCAT1, OSBPL11, MCM4, NF2, VPS25, EEF2, LANCL1, MYO1F, GOLGA7, ROCK1, MAPK1, SEC31A, SLC3A2, IMPDH2, KIF5C, SPC25, COG5, CLPB, EPS8L2, RHOA, MAPK7,
FLNB, ATP5F1B, PLEK2, CAB39, CNN2, VPS16, SEPTIN2, CKAP4, PSMD3, SH2D3A, KIF11, HADHA, ADAM10, MAPK14, XPO4, LRRC8C, STX5, WLS, STAT5A, TBC1D1, PRKAA1, NIBAN2, STK39, RIMS1, DDOST,
PHB1, DYNC1LI1, PSMD13, CCT3, ACSF2, GNAS, CPLX1, CNOT3, PPP2CA, VIPAS39, DYNC1I2, MAPK8IP3, PRKAR2A, SNTB2, SLC25A12, RAB35, ZMPSTE24, SCYL1, CDC5L, GLYR1, VAV2, SYNJ2BP, CDK1, GIGYF2, DCTN2,
RAB6A, CUL4B, TUBB3, CORO7, GRB2, DIAPH1, ARL6IP1, LSG1, RPLP0, DYNLRB1, GMPS, CHMP1B, SMAD2, BLOC1S1, PRKDC, DARS1, NEDD8, EIF2B5, TLN1, VPS11, ZWILCH, NCSTN, OGDHL, WASF2, CSNK1A1,
NKIRAS2, CAND1, FGD3, ATP2B3, TLN2, PDCD6IP, PPP2R2A, VPS4B, ATP2A3, PSMC4, XRCC6, CTPS1, RAB8A, GOLT1B, AP2B1, CHMP5, GOLPH3L, RNH1, RAB7A, STOML2, DOCK6, STX4, MCM2, NUP50, SEC63,
GNA11, SMC2, PABPC3, NRBP1, VPS18, IST1, EIF2B4, LAMTOR3, SNX4, CPT1A, STAM, ARF4, EEF1D, ANXA2, ZFPL1, VCP, IKBKG, IDH2, MVB12A, RAB43, AHCY, DUSP3, HTT, RAC1, GDI2,
PPA2, IQGAP2, RAB3GAP2, COPZ1, DPYSL2, RAB25, TIMM50, ZWINT, ARL15, EPHB2, PSMD2, PITPNA, CSDE1, PPM1A, NONO, ATP6V1E1, CCT6A, PLS1, AP1S1, PSMC6, ATG7, SEPTIN8, SNX17, IPO5, WDFY3,
PPP1R9B, CHMP6, RHOG, PPP5C, ALDH1L2, OSBPL8, ATP4A, RINT1, TRAPPC4, TMED10, COG4, SEC61B, DNMBP, EIF3D, MAP2K2, TBC1D9B, PDCD6, CTPS2, SLC25A13, STEAP3, CDC42SE2, ARFGEF2, SEC61A1, PSMC3, PDZD8,
SNX15, COPB2, LAMP1, GAA, NBAS, EIF3F, CTSA, ATL3, PDS5B, AIMP1, ARFRP1, RALA, VDAC2, TTI1, ATP2A2, ATAD1, EIF3B, SMARCB1, XPO1, GRIPAP1, SLC1A5, SCAMP1, ATR, ACTN4, BAZ1A,
CAMK2D, MAPRE1, PCYOX1, LEMD3, STAG1, PLEKHA7, COLGALT1, RSU1, HEATR3, SEC23B, EXOC3, WDR77, CHD3, RHOT1, KIF5A, PPP1CA, CDIPT, VTI1A, SLC25A24, RARS1, ATP6V1C1, BCCIP, DOCK8, IQGAP1, DYNC1H1,
STARD10, SPECC1L, DYNLL1, RAB23, CCT7, GM2A, CSTF3, WASHC4, GRK2, PPT1, ELMO3, PPM1B, KLC4, VAMP8, HSPA9, HNRNPD, HSP90AA4P, PABPC4, PTP4A1, ALDH2, STAT5B, VPS37B, RAB13, TRAP1, LMO7,
RUFY1, RAB18, TBC1D17, IDH1, TUBAL3, PLEKHA5, SFT2D3, ATP6V1D, ARF6, PLA2G4B, ATP2B2, ABI1, SEPTIN7, DNM1L, VPS36, STAMBPL1, NUDC, ASAH1, TELO2, ATP6V1G1, SURF4, XPOT, MAPK13, ARHGAP4, XPO7,
STARD5, SH3BP1, RAB5B, PRAF2, PCBP1, ARL1, GOPC, ATP2A1, AP1B1, FDFT1, M6PR, MAPKAPK3, WDFY1, TAGLN2, LGMN, ATP6V1C2, EIF4G3, CACYBP, VAPA, KIF20B, RSF1, UNC93B1, SERPINB8, MCM6, EIF2B3,
AKT1S1, DGKK, ANXA1, HNRNPR, PCTP, RPS6KA3, SF3A1, MYH9, CNPY3, NRDC, AGK, SMC4, ATP1A1, GOLIM4, MOSPD2, CDC23, ARHGAP17, COMMD3, HLA-C, PDHA1, CSNK1D, PSMD14, CFL1, ATAD3C, USE1,
ESYT2, HIP1R, FERMT1, GADD45GIP1, TPP1, STAT6, ITGB2, BABAM2, TUBB8, SUN2, TP53BP2, RHEB, MTOR, EPS8, EXOC6, TEC, RAN, KCTD12, EHD1, MAPK3, PTPN9, ATG3, ANXA3, SPTBN1, STX16,
BAZ1B, KIF1A, BAIAP2, CALR, OSBPL10, RAB2A, RNPEP, COPB1, DTNBP1, SMC1A, MARK2, SNX2, ALAD, UBE3C, LRCH4, SMC3, RB1, SERPINH1, USO1, ADRM1, PHGDH, PHLDA3, BET1, GNAO1, DNM2,
KIF4A, SEPTIN10, CHI3L1, RHOF, NEU1, GFPT1, CALM1, HIP1, DCTN3, EIF4G1, SDF4, TXLNA, PLAA, HSP90B1, ANXA5, ATP6V1A, RABEP1, SLC25A33, EXOC2, CCDC50, STARD7, CPSF6, SYNE2, FAR1, CAPZA1,
PPP1R7, RAB5C, CDC42BPG, GBF1, SLC7A5, TRAPPC5, PIK3R1, AP3D1, DNAJA2, TOM1, TJP2, GTPBP1, ARHGEF7, VRK1, CAPN2, UBA7, IKBIP, CYFIP1, CSE1L, ARHGAP1, FLII, POLD1, HSP90AB2P, OSBP, VPS35,
AP1M2, OGDH, MYO7B, CENPV, MARS1, VPS39, ARHGEF2, RBX1, FNBP1L, EXPH5, TUFM, RRAS2, ARAF, TUBB1, ERBB3, AHNAK, SART3, EXOC7, TBC1D15, GART, OXSR1, PDS5A, PPP4R3A, RAB5A, TAP2,
COPG2, SEPTIN11, ILKAP, HSP90AA2P, KNTC1, GRTP1, ACTN2, TRRAP, CHEK1, TBC1D4, SYNCRIP, DYNC1LI2, FIG4, MYOF, PPP2R1B, IQGAP3, PMF1, BUB3, RBBP4, HSP90AA1, MAP1S, RAB10, RANBP1, HLA-B, PGAM5,
MTA2, KPNB1, EIF2D, PLEKHA2, RAB9A, ANKRD11, SAR1A, RPS6KA5, CDK4, PLOD1, TTC19, CIB1, YKT6, PLIN3, EXOC1, EPB41L5, ACTG1, SNX13, HSP90AB1, SDHA, WASL, AP2A1, ERLIN1, ARHGAP18, SH3GLB2,
HGS, SEPTIN14, PABPC1, PSMD1, C19orf25, DGKQ, HAT1, DOP1B, KLC2, RAB19, NEK6, EHD4, STX17, GNAL, RIN1, SFXN3, DNAJC9, GALK1, JAK1, ASPSCR1, CYRIA, PSMD6, VPS26A, ANXA4, RTN3,
ATXN10, TXLNG, GNAI2, PRMT5, PTPN1, ARFGEF1, PSMD7, RAB3GAP1, DNM1, ARHGAP35, EXOC4, BCAP29, DHX9, SEPTIN9, GNAI1, ANXA11, ARAP1, ABR, SNX3, ATP6V1B2, PSAP, PSMD11, PAICS, RABL2A, SH3GL2,
SNX6, CHMP2A, AP3M1, RIC8A, VAPB, PDCD4, CCND1, LARS1, AP1G1, NCAPG, SACM1L, KARS1, ACTG2, HAUS1, CYFIP2, PSMD12, GNA13, PLEKHG3, SLC30A9, TM9SF1, RABL6, MOGS, PPP1CB, CKAP5, RANBP17,
EGFR, PPP1CC, BIN1, HOOK1, TNFAIP8, SCP2, STX12, VPS28, PLS3, KTN1, USP15, SHB, RAPGEF4, CASK, FRMPD3, CISD2, SIGMAR1, LRPPRC, BLOC1S5, ARCN1, GALC, MAPKAPK2, CYRIB, IMMT, WASH2P,
CSNK2A2, CNOT10, CADPS2, RANGAP1, HSPA1B, ACLY, CARD9, ATP2B4, TBC1D10B, USP9X, DLST, RPS6KA1, SEL1L, ACTN3, WASHC5, RAP1GDS1, PTPN6, TMPO, SYK, DNM3, PICK1, GBA1, NIBAN1, HARS1, MSH2,
OSBPL3, EIF3H, DST, SNX1, AARS1, VPS4A, PFKL, RHOT2, RAB33B, UBD, RAB14, HSP90AB4P, TGFBRAP1, AP3S1, RABAC1, SEC23A, LMAN2, HSPD1, PCBP2, RPS6KA2, EIF4A1, STXBP3, ARL8B, CPNE1, PLA2G4A,
CNOT11, ALDH18A1, ACTN1, AP3B1, SCCPDH, ARHGEF26, SQOR, KHDRBS1, DOCK5, ULK3, CAT, USH1C, CDK5, PFKP, GOSR1, ERGIC2, URGCP, HOOK2, STX3, ACOT11, CHP1, HADHB, CLTA, EPB41L2, TRAPPC3,
SNX5, NF1, NRAS, STX7, IPO7, REPS1, KHSRP, SNX7, CUX1, TNPO1, ANXA6, RAP2B, SNX9, GARS1, PACSIN2, KLC1, CHD4, MYO6, TAOK1, RAB1B, HAX1, PHLDA2, TARS1, RMND1, KIF5B,
PHB2, TFRC, EXOC5, SNAPIN, ATP1A2, VTA1, TMED1, CHMP1A, SEC61G, NEDD1, XRCC5, SNX12, DHCR7, ANKFY1, NSF, ARF1, CLCN7, SFT2D2, DNAJA1, TSC1, COPA, UQCRC2, IARS1, ECSIT, BNIP1,
CDK11A, DDB1, PRR4, TJP1, PRKACA, PLEKHF2, RAB20, ADK, CTNNB1, BZW2, ACAP2, BAG6, PTK2, RRAS, MAP2K3, LIN7C, ANXA9, WASHC2A, HCFC1, EIF2B2, AP2A2, ARL5A, FKBP8, ATP2B1, RABL3,
MON2, ARL8A, ZW10, IRF9, DOCK1, STXBP2, AGPAT5, CLN5, RAP1A, SEC22B, GNAI3, IPO8, FLOT1, PRKAB1, OTULINL, LRP10, EEF1G, ESYT1, CDC42, PITPNB, STX18, UHRF1, MAD2L1, PRMT1, TPX2,
CLTC, CCT2, MAP2K4, XRCC4, ATP1A3, PSMC5, PDHB, SNX27, GOSR2, VARS1, ARAP3, SELENBP1, AFG3L2, NUCLEOLIN, TAP1, PDIA6, CTNND1, LGR5, PKN2, LYN, PLEKHH1, BLOC1S4, QARS, EIF4A2, ATP6V1H,
USP8, TRIP13, HNRNPM, MAPK8, TUBGCP2, OPLAH, ARL2, VAMP3, OLA1, SNAP23, NSMCE3, PITPNM1, SNX8, RAB1A, VAMP7, ATG5, RAB11B, GRK3, CPNE3, COPE, NCKAP1L, TRIM28, KIFC1, GSK3B, EIF2B1,
GAPVD1, SNAP29, PRKCD, SCFD1, BLOC1S2, ILK, GNB1, HAUS3, ZFYVE1, PRKAG1, NOMO1, SGK3, SCARB2, RACK1, VAC14, UBC, STK38, KIF2A, LCP1, PIK3C2B, ERGIC3, SCAMP4, ANXA7, PRKACB, PIK3R4,
VPS29, ATAD3A, ERGIC1, CCT8, COG3, ATP6V0C, DHCR24, EFTUD2, VASP, VPS52, TRIM24, PSEN1, TNPO2, ATP1A4, RPS6KA4, GFPT2, SRPRA, DHX15, UCHL3, SKP1, PTK2B, LPCAT2, EPHA2, FGD4, FASN,
ELMO2, GOLPH3, ATM, SNF8, ERLIN2, RAB21, ABCD1, FAF2, VPS33A, CDC42BPB, ITPK1, IPO9, CLGN, UBA1, BCAP31, EXOC8, ATP6V0D1, CUL4A, BLOC1S6, VPS45, ERBIN, NAPG, SCAMP2, TSG101, APPL2,
SCAMP3, CLASP2, ANAPC7, PPP2CB, YIF1A, SNX14, RALB, CCT5, RASL11A, IPCEF1, RAB17, LRBA, NAAA, MYO1E, CDC37, CANX, ARHGAP8, GPRC5A, TNK1, PLEC, HNRNPH1, SH3GLB1, SMAD4, TECR, NEK9,
TAOK3, STAT3, NAPA, COPG1, STAT1, ARHGEF1, NDUFS1, MVP, PLEKHA1, AP2M1, SWAP70, PIN1, SNPH, ARHGEF10L, RIF1, TUBB4A, RRM1, ACOT8, DIDO1, SHD, GNAQ, NAGLU, APEH, CARS1, VPS51,
VPS33B, LAMP2, MOB1B, IKBKB, RACGAP1, EPS8L3

Link: http://www.ncbi.nlm.nih.gov/gene/152579
